dynorphin receptor activity
Gallus gallus, Gene Ontology annotations

Combining with a dynorphin peptide, and transmitting the signal across the membrane by activating an associated G-protein. Dynorphin is any opioid peptide that is generated by cleavage of the precursor protein prodynorphin.

Identifier: GO:0038048
Parent terms: is a G protein-coupled opioid receptor activity; is a G protein-coupled peptide receptor activity
Aspect: molecular function
Evidence codes: IBA biological aspect of ancestor; IEA electronic annotation

Genes annotated directly (1):
- OPRK1 (opioid receptor kappa 1): enables, IEA; IBA
